Organism: Homo sapiens
Source: Enrichr library Azimuth 2023
Set type: marker genes of a cell type
Resource: https://azimuth.hubmapconsortium.org/

Genes (9):
GPNMB, C1QB, FABP5, CD68, C1QA, LIPA, FTL, HLA-DRA, CD9

Set: Liver-L2-Inflammatory Macrophage
